Organism: Dictyostelium discoideum
Source: Gene Ontology annotations
Aspect: cellular component
Evidence codes: IDA direct assay

Genes annotated directly (3):
- ctxA (actin binding protein): located in, IDA (part of inchworm-type cell migration) PMID:40712579
- rps6 (40S ribosomal protein S6): located in, IDA PMID:21314671
- racE (Rho GTPase): located in, IDA (part of inchworm-type cell migration) PMID:40712579

Further genes annotated to more specific terms (6):
- ak1 (Alpha kinase family protein)
- mhcA (myosin II heavy chain)
- mhkA (Alpha kinase family protein)
- mhkB (Alpha kinase family protein)
- mhkC (Alpha kinase family protein)
- mhkD (Alpha kinase family protein)

GO term: contractile ring
A cytoskeletal structure composed of filamentous protein that forms beneath the membrane of many cells or organelles, in the plane of cell or organelle division. Ring contraction is associated with centripetal growth of the membrane that divides the cytoplasm of the two daughter cells or organelles.
Identifier: GO:0070938
Parent terms: is a cellular anatomical structure
Child terms with annotated genes: actomyosin contractile ring (7)
